Organism: Homo sapiens
Source: Rat Genome Database disease ontology annotations
Evidence codes: IAGP association of genotype and phenotype

Genes annotated directly (5):
- COL5A1 (collagen type V alpha 1 chain): IAGP from ClinVar PMID:25741868
- TAB2 (TGF-beta activated kinase 1 (MAP3K7) binding protein 2): IAGP from ClinVar PMID:25741868
- OBSL1 (obscurin like cytoskeletal adaptor 1): IAGP from ClinVar PMID:19481195
- ARID1B (AT-rich interaction domain 1B): IAGP from ClinVar
- ECEL1 (endothelin converting enzyme like 1): IAGP from ClinVar PMID:23236030

Disease: Patellar Dislocation
Displacement of the PATELLA from the femoral groove.
Identifier: DOID:9004266
Synonyms: Patellar Dislocations
Parent terms: is a Joint Dislocations; is a Knee Injuries
